Gene set: microtubule polymerization variant WBPhenotype:0001591
Species: Caenorhabditis elegans
Database: WormEnrichr library Phenotypes WormBase 2018
Set type: genes associated with a phenotype

Genes (9):
- cct-3 (T-complex protein 1 subunit gamma)
- klp-7 (Kinesin-like protein)
- ran-1 (GTP-binding nuclear protein ran-1)
- rsa-1 (Serine/threonine-protein phosphatase 2A regulatory subunit rsa-1)
- tac-1 (Transforming acid coiled-coil-containing protein 1)
- tbcd-1 (Tubulin-specific chaperone D)
- txdc-9 (Thioredoxin domain-containing protein 9)
- zyg-8 (Serine/threonine-protein kinase zyg-8)
- zyg-9 (Zygote defective protein 9)
